GO term: amyloplast
Species: Arabidopsis thaliana
Database: Gene Ontology annotations
Description: A plastid whose main function is to synthesize and store starch.
Identifier: GO:0009501
Parent terms: is a plastid
Child terms with annotated genes: amyloplast envelope (1)
Aspect: cellular component
Evidence codes: IBA biological aspect of ancestor; IDA direct assay; IEA electronic annotation; TAS traceable author statement

Genes annotated directly (6):
- AT1G17400 (uncharacterized protein): is active in, IBA | located in, IDA PMID:37741279
- AT1G19115 (uncharacterized protein): is active in, IBA | located in, IDA PMID:37741279
- AT1G72490 (uncharacterized protein): is active in, IBA | located in, IDA PMID:37741279
- PAC (pale cress protein (PAC)): is active in, IBA | located in, IDA PMID:10350211; IEA
- SGR9 (RING/U-box superfamily protein): is active in, IBA | located in, IDA PMID:21602290; IEA
- SVR1 (pseudouridine synthase family protein): located in, TAS PMID:18599582

Genes annotated directly: located in, IEA (9):
ASP5 DPE1 EMB2729 SBE2.1 SBE2.2 SS1 SS2 SS3 SS4

Further genes annotated to more specific terms (1):
SCY2
